Disease: cardiac arrest
Species: Mus musculus
Database: Rat Genome Database disease ontology annotations
Description: A congestive heart failure characterized by a sudden stop in effective blood circulation due to the failure of the heart to contract effectively or at all.
Identifier: DOID:0060319
Synonyms: Asystole; asystoles; Cardiopulmonary Arrest; circulatory arrest; heart arrest
Parent terms: is a congestive heart failure
Child terms with annotated genes: Sudden Cardiac Death (35)
Evidence codes: IDA direct assay; IMP mutant phenotype; ISO sequence orthology

Genes annotated directly (35):
- Abcc8 (ATP-binding cassette, sub-family C member 8): treatment, ISO PMID:26010685
- Akap9 (A kinase anchor protein 9): ISO from ClinVar PMID:25741868
- Akt1 (Akt serine/threonine kinase 1): IMP PMID:20363892
- Alpk3 (alpha-kinase 3): ISO from ClinVar PMID:25741868
- Ank2 (ankyrin 2, brain): ISO from ClinVar PMID:25741868
- Atg7 (autophagy related 7): ameliorates, ISO PMID:26071643
- Cacna2d1 (calcium channel, voltage-dependent, alpha2/delta subunit 1): ISO from ClinVar PMID:21383000
- Cacnb2 (calcium channel, voltage-dependent, beta 2 subunit): ISO from ClinVar; ISO from ClinVar PMID:17576681
- Ccl5 (C-C motif chemokine ligand 5): ISO PMID:19756023
- Dsc2 (desmocollin 2): ISO from ClinVar PMID:18678517
- Dsg2 (desmoglein 2): ISO from ClinVar PMID:23861362
- Dsp (desmoplakin): ISO from ClinVar PMID:25741868
- Dynll1 (dynein light chain LC8-type 1): ISO PMID:9522364
- Ep300 (E1A binding protein p300): ISO PMID:19577077
- Ephx2 (epoxide hydrolase 2, cytoplasmic): IMP PMID:17728042
- Gas5 (growth arrest specific 5): ISO PMID:30824348 | ameliorates, ISO PMID:30824348
- Ifng (interferon gamma): ISO from CTD PMID:9806674
- Il18 (interleukin 18): ISO PMID:18679114
- Ins2 (insulin II): ISO from CTD PMID:17449947
- Itpr1 (inositol 1,4,5-trisphosphate receptor 1): ISO PMID:21859719
- Kcnj2 (potassium inwardly-rectifying channel, subfamily J, member 2): ISO from ClinVar PMID:12148092
- Kcnn2 (potassium intermediate/small conductance calcium-activated channel, subfamily N, member 2): ISO from CTD PMID:32909839
- Mir23a (microRNA 23a): ISO PMID:30824348
- Mybpc3 (myosin binding protein C, cardiac): ISO from ClinVar PMID:22958901
- Nebl (nebulette): ISO from ClinVar PMID:25741868
- Prkag2 (protein kinase, AMP-activated, gamma 2 non-catalytic subunit): ISO from ClinVar PMID:24033266
- Ryr1 (ryanodine receptor 1, skeletal muscle): ISO from ClinVar PMID:25741868
- Ryr2 (ryanodine receptor 2, cardiac): ISO from ClinVar
- Scn5a (sodium channel, voltage-gated, type V, alpha): ISO from ClinVar PMID:12354768
- Slmap (sarcolemma associated protein): ISO from ClinVar
- Sod1 (superoxide dismutase 1, soluble): IDA PMID:15843790
- Spop (speckle-type BTB/POZ protein): ISO from ClinVar PMID:25741868
- Tbck (TBC1 domain containing kinase): ISO from ClinVar PMID:25741868
- Tnf (tumor necrosis factor): ISO PMID:18679114; ISO from CTD PMID:9806674
- Trpm4 (transient receptor potential cation channel, subfamily M, member 4): ISO from ClinVar PMID:28492532 | treatment, ISO PMID:26010685

Further genes annotated to more specific terms (28):
- Acsl3 (acyl-CoA synthetase long-chain family member 3)
- Adra2b (adrenergic receptor, alpha 2b)
- Apob (apolipoprotein B)
- Cacna1c (calcium channel, voltage-dependent, L type, alpha 1C subunit)
- Gja1 (gap junction protein, alpha 1)
- Gpd1l (glycerol-3-phosphate dehydrogenase 1-like)
- Hcn4 (hyperpolarization-activated, cyclic nucleotide-gated K+ 4)
- Il6 (interleukin 6)
- Itgb3 (integrin beta 3)
- Jup (junction plakoglobin)
- Kcnh2 (potassium voltage-gated channel, subfamily H (eag-related), member 2)
- Kng1 (kininogen 1)
- Kng2 (kininogen 2)
- Lmna (lamin A)
- Myh6 (myosin, heavy polypeptide 6, cardiac muscle, alpha)
- Myh7 (myosin, heavy polypeptide 7, cardiac muscle, beta)
- Myl2 (myosin, light polypeptide 2, regulatory, cardiac, slow)
- Myom2 (myomesin 2)
- Pkp2 (plakophilin 2)
- Ppa2 (pyrophosphatase (inorganic) 2)
- Rbm20 (RNA binding motif protein 20)
- Scn10a (sodium channel, voltage-gated, type X, alpha)
- Slc25a4 (solute carrier family 25 (mitochondrial carrier, adenine nucleotide translocator), member 4)
- Sp4 (trans-acting transcription factor 4)
- Tmem43 (transmembrane protein 43)
- Tnni3 (troponin I, cardiac 3)
- Tnnt2 (troponin T2, cardiac)
- Ttn (titin)
